Organism: Homo sapiens
Source: Enrichr library DepMap CRISPR GeneDependency CellLines 2023
Set type: genes whose CRISPR knockout reduces the fitness of a cancer cell line
Resource: https://depmap.org/

Genes (314):
AARS2, ACSL3, ADAT2, ADAT3, AGAP9, ALG10B, AMFR, AP1S1, APH1A, AQP7, ARL10, ARPC2, ATF1, ATIC, ATXN7L3, B3GNT3, BAP1, BARD1, BCAN, BHLHA15, BRD2, C11orf68, C11orf91, C16orf90, C18ORF21,
C19orf25, C1D, C9orf78, CA5A, CACYBP, CAD, CAMLG, CARM1, CCDC137, CENPP, CENPQ, CEP43, CEP55, CERS2, CFAP263, CHCHD3, CHTF8, CIRSR, CIT, CLCC1, CLK2, CNOT9, COA3, COA5, COG4,
COX11, COX5B, COX6C, CREBBP, CRTC3, CRYGD, CSDE1, CTC1, CTDNEP1, CYC1, CYP27B1, CYP4F2, CYS1, DEFB129, DENND1C, DHRS3, DICER1, DMRTC2, DNAJA1, DPH6, DRAP1, DSCC1, DUSP4, DUXA, ELAVL1,
ELF2, EMC1, EMC4, EMC6, ENDOG, ESRRA, FAM110D, FERMT2, FGD4, FGD5, FGFR1OP2, FKBP1A, FKBP8, FLII, FPGS, FRAT1, FSCN2, FURIN, GART, GATC, GET1, GFM1, GGN, GJA3, GMNN,
GOLGA8R, GOT2, GPI, H2AC25, H2AC8, H3-4, H3C11, H3C4, HAPSTR1, HDAC7, HDHD3, HEATR3, HEMK2, HEXIM1, HK2, HOXA9, HSPA14, HUS1, IDH3A, ILK, IMPDH2, INTS14, INTS15, IPPK, IQCC,
ISL1, ITGAV, ITPA, KATNB1, KCND3, KDM8, KIF14, KLHDC8A, KLRC2, KPNA6, KRAS, KREMEN1, KRTAP5-3, LARS2, LCMT1, LDB1, LEMD2, LEO1, LGI1, LOXL1, LTBP3, LYSET, MBD6, MBTD1, MDM2,
MED10, MEIS3, MEMO1, MEN1, MESD, MICOS10, MIMS1, MLX, MMGT1, MRPL18, MRPL19, MRPL23, MRPL28, MRPS25, MRPS35, MT1F, MTHFD1, MXRA7, MYBPHL, NACA2, NAF1, NAPRT, NASP, NCKAP1, NDE1,
NDUFA13, NDUFA8, NDUFA9, NFYA, NISCH, NME2, NPEPPS, NR2C2AP, NR6A1, NSUN4, NUP35, NUTM2A, NXT1, OR10A4, OR1D5, OR1E2, OR2V1, OR4C46, ORC3, OSGIN2, OST4, OXSM, P2RY6, PALB2, PCNP,
PDCD5, PDSS1, PFAS, PIGK, PLEKHG4, PMVK, PNKP, POM121, POTEF, PPARGC1B, PPM1G, PPP2R2A, PPP6C, PRKACA, PRSS1, PSME1, PSMG1, PTK2, PTOV1, PTP4A3, QRSL1, RAB18, RANBP1, RAP1A, RASA4,
RBSN, RCC2, REV3L, RFWD3, RP9, RPIA, RPRD1B, RPRML, RPUSD3, RRAGA, RRAGC, RTN3, RTRAF, RTTN, SAMD4B, SAP130, SBK2, SEC62, SELENOH, SEMA3F, SETDB1, SLC35B2, SLC38A2, SLC3A2, SLC41A3,
SLC4A7, SLC7A1, SMARCA4, SOAT1, SOCS3, SOX10, SP2, SPATA31A7, SPG21, SREBF1, STOX1, SUGP2, SURF2, SUZ12, SYNCRIP, TADA2A, TAF1D, TDP2, TEDC1, TEDC2, TEN1, THAP12, THOC6, TIPRL, TLCD1,
TMEM127, TMEM223, TMEM230, TMEM242, TMEM41B, TMEM70, TPGS1, TPRKB, TRAF4, TRMT10C, TRMT6, TSC1, TSLIG3B, TTYH2, TUBB4B, TUBD1, UBA6, UBE2V1, UBIAD1, UCHL5, UMPS, UNC50, UPK1A, UQCC3, UQCR10,
UQCRQ, USP17L10, VPS45, VPS54, XRCC2, ZFAND5, ZFC3H1, ZFX, ZMYND8, ZNF428, ZNF593, ZNF687, ZNRD2, ZW10

Gene set: A375 SKIN CJ3
